# GO0045742 positive regulation of epidermal growth factor receptor signaling pathway

Organism: Mus musculus
Source: miEAA, miRWalk GO mature

microRNAs (4):
- mmu-miR-21a-5p
- mmu-miR-30e-5p
- mmu-miR-503-5p
- mmu-miR-758-3p
